microRNA set: MAPK8IP3
Species: Homo sapiens
Database: miEAA, NPInter precursor

microRNAs (1):
- hsa-mir-320a
